Organism: Homo sapiens
Source: Gene Ontology annotations
Aspect: biological process
Evidence codes: IBA biological aspect of ancestor; IMP mutant phenotype; TAS traceable author statement

Genes annotated directly (5):
- MIA2 (MIA SH3 domain ER export factor 2): involved in, IMP PMID:27138255; IBA
- TMED2 (transmembrane p24 trafficking protein 2): involved in, TAS PMID:20427317
- TMED10 (transmembrane p24 trafficking protein 10): involved in, TAS PMID:20427317
- PICALM (phosphatidylinositol binding clathrin assembly protein): involved in, IMP PMID:24577224
- KIF13A (kinesin family member 13A): involved in, IMP PMID:19841138

Genes annotated directly: involved in, IBA (8):
- A0A2R8YE69
- CTAGE1 (cutaneous T cell lymphoma-associated antigen 1)
- CTAGE15 (CTAGE family member 15)
- CTAGE4 (CTAGE family member 4)
- CTAGE6 (CTAGE family member 6)
- CTAGE8 (CTAGE family member 8)
- CTAGE9 (CTAGE family member 9)
- MIA3 (MIA SH3 domain ER export factor 3)

Further genes annotated to more specific terms (23):
- AP3B1 (adaptor related protein complex 3 subunit beta 1)
- SEC23A (SEC23 homolog A, COPII component)
- AP3S1 (adaptor related protein complex 3 subunit sigma 1)
- SCAP (SREBF chaperone)
- RAB1A (RAB1A, member RAS oncogene family)
- SEC24A (SEC24 homolog A, COPII component)
- CIDEB (cell death inducing DFFA like effector b)
- SEC31B (SEC31 homolog B, COPII component)
- AP3S2 (adaptor related protein complex 3 subunit sigma 2)
- SEC24D (SEC24 homolog D, COPII component)
- SEC23B (SEC23 homolog B, COPII component)
- SEC13 (SEC13 homolog, nuclear pore and COPII component)
- SEC24C (SEC24 homolog C, COPII component)
- AP3B2 (adaptor related protein complex 3 subunit beta 2)
- SEC31A (SEC31 homolog A, COPII component)
- AP3D1 (adaptor related protein complex 3 subunit delta 1)
- AP3M2 (adaptor related protein complex 3 subunit mu 2)
- AP3M1 (adaptor related protein complex 3 subunit mu 1)
- SAR1B (secretion associated Ras related GTPase 1B)
- SEC24B (SEC24 homolog B, COPII component)
- SURF4 (surfeit 4)
- TBC1D20 (TBC1 domain family member 20)
- SAR1A (secretion associated Ras related GTPase 1A)

GO term: vesicle cargo loading
The formation of a macromolecular complex between the coat proteins and proteins and/or lipoproteins that are going to be transported by a vesicle.
Identifier: GO:0035459
Synonyms: cargo loading into vesicle; cargo selection
Parent terms: is a transport; part of vesicle-mediated transport
Child terms with annotated genes: clathrin-coated vesicle cargo loading (7); COPII-coated vesicle cargo loading (18)
